Organism: Homo sapiens
Source: Alliance of Genome Resources disease annotations
Evidence codes: IAGP association of genotype and phenotype

Associated genes (1):
- MLLT10 (MLLT10 histone lysine methyltransferase DOT1L cofactor): implicated, IAGP PMID:7662954

Disease: acute monocytic leukemia
A monocytic leukemia where the majority of monocytic cells are promonocytes.
Identifier: DOID:8864
Synonyms: acute monoblastic leukemia; acute monoblastic leukemia and acute monocytic leukemia; acute monoblastic leukemias; acute monocytic leukaemia; acute monocytic leukaemia without mention of remission; acute monocytic leukemia, FAB M5
Parent terms: is a monocytic leukemia; is a acute myeloid leukemia
